# CcpA-1 iModulon

Organism: Staphylococcus aureus USA300
Source: iModulonDB, dataset staph_precise165
Method: independent component analysis of an RNA expression compendium
Expression variance explained: 6.12%

Member genes:
- hutH (USA300HOU_RS00040): histidine ammonia-lyase [Amino acid transport and metabolism]
- deoD (USA300HOU_RS00720): purine-nucleoside phosphorylase [Nucleotide transport and metabolism]
- aldA (USA300HOU_RS00890): aldehyde dehydrogenase [Energy production and conversion]
- yecD (USA300HOU_RS00985): isochorismatase [Secondary metabolites biosynthesis, transport, and catabolism]
- ipdC (USA300HOU_RS00990): indolepyruvate decarboxylase [Amino acid transport and metabolism]
- USA300HOU_RS00995: hypothetical protein
- USA300HOU_RS01005: hypothetical protein [Function unknown]
- murQ (USA300HOU_RS01010): N-acetylmuramic acid 6-phosphate etherase [Function unknown]
- ybbF (USA300HOU_RS01015): permease [Carbohydrate transport and metabolism]
- USA300HOU_RS01020: MurR/RpiR family transcriptional regulator [Transcription]
- msmK (USA300HOU_RS01090): sugar ABC transporter ATP-binding protein [Carbohydrate transport and metabolism]
- malX (USA300HOU_RS01095): maltose ABC transporter substrate-binding protein [Carbohydrate transport and metabolism]
- malC (USA300HOU_RS01100): maltose ABC transporter permease [Inorganic ion transport and metabolism]
- malD (USA300HOU_RS01105): maltose ABC transporter permease [Inorganic ion transport and metabolism]
- lapC (USA300HOU_RS01110): oxidoreductase [Function unknown]
- USA300HOU_RS01115: NADH-dependent dehydrogenase [Function unknown]
- USA300HOU_RS01120: xylose isomerase [Carbohydrate transport and metabolism]
- uhpT (USA300HOU_RS01130): hexose phosphate transporter [Carbohydrate transport and metabolism]
- pflB (USA300HOU_RS01150): formate acetyltransferase [Energy production and conversion]
- pflA (USA300HOU_RS01155): pyruvate formate-lyase-activating enzyme [Post-translational modification, protein turnover, and chaperones]
- ssS (USA300HOU_RS01670): hypothetical protein [Amino acid transport and metabolism]
- nanA (USA300HOU_RS01675): N-acetylneuraminate lyase [Carbohydrate transport and metabolism]
- nagC (USA300HOU_RS01680): N-acetylmannosamine kinase
- sgaB (USA300HOU_RS01755): PTS lactose transporter subunit IIB [Carbohydrate transport and metabolism]
- USA300HOU_RS01760: PTS ascorbate transporter subunit IIA [Carbohydrate transport and metabolism]
- USA300HOU_RS01765: hypothetical protein [Transcription]
- glpT (USA300HOU_RS01785): glycerol-3-phosphate transporter [Carbohydrate transport and metabolism]
- USA300HOU_RS02050: hypothetical protein
- USA300HOU_RS02180: hypothetical protein
- USA300HOU_RS02185: hypothetical protein
- treP (USA300HOU_RS02390): PTS ascorbate transporter subunit IIA [Carbohydrate transport and metabolism]
- kbL (USA300HOU_RS02890): 2-amino-3-ketobutyrate CoA ligase [Coenzyme transport and metabolism]
- araB (USA300HOU_RS02900): ribulokinase [Energy production and conversion]
- tdH (USA300HOU_RS02905): UDP-glucose 4-epimerase
- USA300HOU_RS03195: NAD(P)H-dependent oxidoreductase [Function unknown]
- dhaK (USA300HOU_RS03515): dihydroxyacetone kinase subunit DhaK [Carbohydrate transport and metabolism]
- dhaL (USA300HOU_RS03520): dihydroxyacetone kinase subunit L [Carbohydrate transport and metabolism]
- dhaM (USA300HOU_RS03525): PTS-dependent dihydroxyacetone kinase phosphotransferase subunit DhaM [Carbohydrate transport and metabolism]
- raiA (USA300HOU_RS04065): ribosomal subunit interface protein [Translation, ribosomal structure and biogenesis]
- cggR (USA300HOU_RS04180): transcriptional regulator [Transcription]
- rocD (USA300HOU_RS04745): Ornithine aminotransferase 2 [Amino acid transport and metabolism]
- gudB (USA300HOU_RS04750): NAD-specific glutamate dehydrogenase [Amino acid transport and metabolism]
- glpQ (USA300HOU_RS04760): glycerophosphoryl diester phosphodiesterase [Energy production and conversion]
- yjcG (USA300HOU_RS05030): hypothetical protein [Translation, ribosomal structure and biogenesis]
- sdhC (USA300HOU_RS05740): succinate dehydrogenase cytochrome B558 [Energy production and conversion]
- sdhA (USA300HOU_RS05745): succinate dehydrogenase flavoprotein subunit [Energy production and conversion]
- sdhB (USA300HOU_RS05750): succinate dehydrogenase iron-sulfur subunit [Energy production and conversion]
- USA300HOU_RS05785: FPRL1 inhibitory protein
- sucC (USA300HOU_RS06265): succinyl-CoA ligase subunit beta [Energy production and conversion]
- sucD (USA300HOU_RS06270): succinyl-CoA ligase subunit alpha [Energy production and conversion]
- glpF (USA300HOU_RS06540): glycerol transporter [Carbohydrate transport and metabolism]
- glpK (USA300HOU_RS06545): glycerol kinase [Energy production and conversion]
- USA300HOU_RS06740: hypothetical protein
- acnA (USA300HOU_RS06870): aconitate hydratase [Energy production and conversion]
- sucB (USA300HOU_RS07205): dihydrolipoyllysine-residue succinyltransferase component of 2-oxoglutarate dehydrogenase complex [Energy production and conversion]
- sucA (USA300HOU_RS07210): 2-oxoglutarate dehydrogenase E1 component [Energy production and conversion]
- USA300HOU_RS07505: hypothetical protein
- ndK (USA300HOU_RS07510): nucleoside-diphosphate kinase [Nucleotide transport and metabolism]
- malA (USA300HOU_RS08055): alpha-glucosidase [Carbohydrate transport and metabolism]
- malR (USA300HOU_RS08060): LacI family transcriptional regulator [Transcription]
- gcvpB (USA300HOU_RS08195): glycine dehydrogenase [Amino acid transport and metabolism]
- gcvpA (USA300HOU_RS08200): glycine dehydrogenase [Amino acid transport and metabolism]
- gcvT (USA300HOU_RS08205): aminomethyltransferase [Amino acid transport and metabolism]
- ybgL (USA300HOU_RS08550): hypothetical protein [Function unknown]
- accC (USA300HOU_RS08555): acetyl-CoA carboxylase biotin carboxylase subunit [Lipid transport and metabolism]
- kipA (USA300HOU_RS08565): allophanate hydrolase [Amino acid transport and metabolism]
- kipI (USA300HOU_RS08570): allophanate hydrolase [Amino acid transport and metabolism]
- gapB (USA300HOU_RS08940): aldehyde dehydrogenase [Carbohydrate transport and metabolism]
- icD (USA300HOU_RS08980): isocitrate dehydrogenase (NADP(+)) [Energy production and conversion]
- citZ (USA300HOU_RS08985): citrate synthase [Energy production and conversion]
- pyK (USA300HOU_RS09005): pyruvate kinase [Carbohydrate transport and metabolism]
- pfkA (USA300HOU_RS09010): ATP-dependent 6-phosphofructokinase [Carbohydrate transport and metabolism]
- alD (USA300HOU_RS09065): alanine dehydrogenase [Amino acid transport and metabolism]
- acsA (USA300HOU_RS09200): acetate--CoA ligase [Lipid transport and metabolism]
- acuA (USA300HOU_RS09205): hypothetical protein [Function unknown]
- acuC (USA300HOU_RS09210): acetoin utilization protein AcuC
- putA (USA300HOU_RS09380): proline dehydrogenase [Amino acid transport and metabolism]
- pckA (USA300HOU_RS09500): phosphoenolpyruvate carboxykinase (ATP) [Energy production and conversion]
- USA300HOU_RS09540: calcium-binding protein [Function unknown]
- USA300HOU_RS09545: DUF4352 domain-containing protein [Function unknown]
- USA300HOU_RS15900
- USA300HOU_RS09550: hypothetical protein
- USA300HOU_RS09555: hypothetical protein
- USA300HOU_RS09560: hypothetical protein
- fumC (USA300HOU_RS09890): class II fumarate hydratase [Energy production and conversion]
- sdcS (USA300HOU_RS10410): sodium-dependent dicarboxylate transporter SdcS [Inorganic ion transport and metabolism]
- scrR (USA300HOU_RS10995): LacI family transcriptional regulator [Transcription]
- USA300HOU_RS11525: membrane protein
- deoA (USA300HOU_RS11530): pyrimidine-nucleoside phosphorylase [Nucleotide transport and metabolism]
- deoc2 (USA300HOU_RS11540): 2-deoxyribose-5-phosphate aldolase [Nucleotide transport and metabolism]
- rocF (USA300HOU_RS11670): arginase [Amino acid transport and metabolism]
- USA300HOU_RS11765: hypothetical protein [Function unknown]
- glvC (USA300HOU_RS12575): PTS alpha-glucoside transporter subunit IIBC [Carbohydrate transport and metabolism]
- hutU (USA300HOU_RS12615): urocanate hydratase [Amino acid transport and metabolism]
- gltS (USA300HOU_RS12685): sodium/glutamate symporter [Amino acid transport and metabolism]
- USA300HOU_RS12875: hypothetical protein [Function unknown]
- hlgB (USA300HOU_RS13095): gamma-hemolysin component A [Cell wall/membrane/envelope biogenesis]
- USA300HOU_RS13205: alanine glycine permease [Amino acid transport and metabolism]
- gntP (USA300HOU_RS13570): gluconate permease
- gntK (USA300HOU_RS13575): gluconate kinase [Carbohydrate transport and metabolism]
- gntR (USA300HOU_RS13580): GntR family transcriptional regulator [Transcription]
- USA300HOU_RS13605: MFS transporter [Carbohydrate transport and metabolism]
- fbP (USA300HOU_RS13640): fructose 1,6-bisphosphatase [Carbohydrate transport and metabolism]
- supH (USA300HOU_RS13690): haloacid dehalogenase [Function unknown]
- USA300HOU_RS13735: transcriptional regulator [Carbohydrate transport and metabolism]
- USA300HOU_RS13860: hypothetical protein
- rocA (USA300HOU_RS13865): 1-pyrroline-5-carboxylate dehydrogenase [Amino acid transport and metabolism]
- USA300HOU_RS14350: PTS mannose transporter subunit IIA [Transcription]
- liP (USA300HOU_RS14500): Lipase 1 [Function unknown]
- drp35 (USA300HOU_RS14590): lactonase [Inorganic ion transport and metabolism]

Regulator: CcpA
Function: Carbon Metabolism
Category: regulatory
Overlap with the known regulon: precision 65%, recall 60%
